SIM1 (SIM bHLH transcription factor 1)
Homo sapiens, ChEA3 tissue library, innate immunity

Content: genes co-expressed with the factor in samples of this tissue

Co-expressed genes (300):
CYCSP42, PPY, RP13-638C3.6, OR11J5P, DNAJC19P4, KRT18P40, COX5BP8, RP11-294C11.10, RP11-32P22.1, CARD18, MS4A8, RANP8, RP11-98H4.4, AC018442.1, YWHAEP3, RP11-90P5.1, AC007327.6, AF121897.4, RP5-827A12.2, CHAT, ZNF652P1, OR1N2, RP11-169K19.1, RARRES2P10, CTD-2272D18.2,
RP11-928F19.3, LL22NC03-84E4.13, PPP1R12BP1, AC006499.3, RP11-120I21.3, AC125238.3, RP11-810H18.1, UBE2V2P2, RP11-613H2.1, BNIP3P10, TAS2R40, RP11-627K11.3, RP11-813P10.1, RP11-556O9.4, HSPE1P11, ERVV-2, KCNJ18, ERICH5, C11orf16, STX8P1, RPL12P11, TRBV8-2, RPS21P1, RP11-471L13.3, CTC-329H14.1,
GTF2IP23, ART2P, RP11-57C19.6, CENPVL1, RP11-141O19.1, FBXO27, CT476828.11, CT476828.22, LAMTOR5P1, RP11-819M15.1, KRT8P26, PTTG2, TAS2R31, TRGJP1, SRP68P2, XXBAC-B562F10.11, RP11-678D18.1, RP11-324J13.3, RP1-228P16.7, PDZK1P1, CTD-2345M20.2, KRT8P44, XCR1, RPL13P4, CFAP20DC,
BTF3P13, RAD51AP1P1, CTD-2244C20.1, ZNF676, DOCK9, ZNF611, CTB-31N19.2, GS1-257G1.1, OR6K1P, CUBNP3, LRIT3, UBE2V1P1, OCLN, MAP2K1P1, GPER1, HMGN2P11, RP1-149A16.16, MTCYBP3, RP11-798K23.5, AC055733.1, GUCA1B, NUTM2HP, LHX6, RPL5P17, MTND6P18,
HYDIN2, MTND4LP1, RPL23AP46, SERINC4, FDPSP7, NHLRC1, CLEC1A, RP11-466C23.5, PSMD8P1, RP11-454L9.2, GAPDHP39, CYP4A11, DUX4L27, ZSCAN9, CLDN9, RP11-79L9.2, OR8B2, RP11-325L12.3, TRGV4, ZNF750, RP11-574M7.1, ENO4, FDXACB1, OR10AE1P, SNX19P2,
RGPD3, SPMAP2, USP9YP3, RP11-332L8.1, CELP, ZFP82, THEMIS3P, ITGA2B, RP11-157L3.11, RIMKLBP2, SMC1B, GAGE1, NUTM2G, PFN1P4, ACTG1P14, CLEC18A, RBP5, RP5-867C24.1, FAM216B, ASCL4, CDC50B, GLYATL2, RPL21P28, TRGV9, TENT5B,
KLHL32, RP11-368M16.3, CNTN6, ZNF14, SLC66A1LP, SMG1P6, ENPP1, NBPF3, GCSAM, CDH12P2, TMEM92, RP11-995C19.2, DPY19L2P1, RP11-426L16.10, SFTPD, CCDC74A, RP11-472I20.5, CTC-359D24.3, CTD-2021A8.2, CNR2, MRPL37P1, RP11-329A14.1, SLC25A14, AC004158.1, TPM3P6,
BOLL, PRMT6, ARMC2, RP11-407P18.1, CLEC9A, DMBX1, SSX5, MTHFD2P7, FRMPD2, SLC16A4, AC005752.10, EIF4BP2, RPL10AP2, RP11-798G7.4, WRAP73, FSD2, GABRB1, ENPP3, CTD-2063L20.1, CTD-2021A8.3, FOXD4L5, HNRNPA1P41, RP11-335G20.7, MKS1, GRAMD2A,
RPS21P4, SMIM8, PPP1R1C, PTPRVP, TRIM15, AC005488.11, MTUS2, FKBP6, ZNF763, FOXG1, ITGB6, LRIG2, ZSCAN10, AC005363.9, ASTE1, BCAS1, MPPE1, CDX1, ACY3, FITM2, CTC-281F24.3, NALCN, HLA-DOB, AQP7P5, CIB3,
RP11-366M4.15, RPL35P5, OSR1, PCDHGA8, ARMC7, CNOT2, CASP2, MORF4L1P1, TEDDM1, TMEM239, LCTL, ZNF641, YWHAQP5, RP11-454F8.2, PRDM16, RPL23AP55, SLC24A1, LCN15, PAQR8, OR10T1P, RPL21P11, C6orf141, SYNPO2L, TPTE2P6, F2RL3,
NAGS, MPP3, ALMS1P1, PRR19, ABCG5, C18orf63, ZNF709, ANKRD65, ZNF215, APOA2, XCL1, KCNAB3, CNN2P4, RP1-102E24.9, DNASE1L3, LGI4, RP11-1023L17.2, VSX1, LRRC19, BCL2L15, RAB3IP, OR4A14P, ZNF790, CCDC157, RP11-270M14.1,
RSU1P2, SUSD3, DDX50P2, AC007163.1, RP1-321E8.4, RPL23AP35, DCAF13P3, CCN5, CEL, MAGEB10, RPS3AP47, RP11-310N16.1, FRG2FP, FAM86C2P, CDH17, AC007906.1, HOXB3, RINL, TMC2, IL22RA2, BEST3, MTX2, RP11-570L14.1, LY6D, FOXRED2
